Organism: Mus musculus
Source: CellMarker 2.0
Tissue: Blood vessel
Condition: Melanoma

Marker genes (2):
- Cd86 (CD86 antigen): experiment (PMID 32231867)
- HLA-DR: experiment (PMID 32231867)

Cell type: Dendritic cell, Blood vessel, Melanoma
Cell Ontology: CL:0000451
Papers: Tumor endothelial cell up-regulation of IDO1 is an immunosuppressive feed-back mechanism that reduces the response to CD52-stimulating immunotherapy. Oncoimmunology 2020 (PMID 32231867)
